AR 21909140 ChIP-Seq LNCAP Human
Homo sapiens, Enrichr library ChEA 2022

Study: PMID:21909140
Set type: target genes near binding peaks of a transcription factor in ChIP experiments
Resource: https://maayanlab.cloud/chea3/

Genes (238):
AADAT, ABCA1, ABCC4, ACAT2, ACSL3, ACSM3, ADK, AFAP1L2, AKAP8L, AMD1, ANLN, APLP2, ASCC2, ASPH, ASRGL1, ATAD2, ATP2B1, BARD1, BCCIP, BCL2L1, BRD4, BRDT, BTBD1, CALML4, CBLL1,
CBLN2, CCDC34, CCL20, CCNA1, CCNA2, CCNE2, CDC25A, CDC42EP3, CDC7, CDCA2, CDCA7L, CDCA8, CDK2, CENPL, CENPN, CHRNA5, CIT, CITED2, CKAP2L, CLDN12, COBLL1, CP, CROT, CTBP1, CYP1A1,
CYP2J2, DBI, DCK, DDC, DEPDC1, DEPDC1B, DHFR, DHRS3, DNAJC12, DNAJC9, DNASE1, DNM1L, DSC2, DTL, E2F1, EDC3, EEFSEC, EFNB2, EHF, ERRFI1, FAM107B, FBXO38, FEN1, FGFR3, FKBP1A,
FKBP5, FSTL1, GHR, GLRX2, GRB10, GRHL2, GSR, GTF2H3, GULP1, HAT1, HERC3, HIPK2, HMOX1, HPCAL4, HSPD1, HTR3B, IFT38, IQGAP3, IRS2, ISG15, ITGAV, JAG1, KBTBD11, KCNN2, KCTD3,
KIAA0319L, KIF13B, KIF20A, KIF23, KLF15, KLK3, KRT18, LAMA3, LAMC1, LCP1, LIFR, LMOD3, LRIG1, LRRFIP2, LSM12, LYAR, LYPLAL1, MAEA, MAFB, MALL, MAN1A1, MAOA, MAP7D1, MAPK6, MARS2,
MBD2, MBOAT2, MCCC2, MCM10, MCM4, MELK, MIPEP, MND1, MPZL1, MRPL18, MRPL47, MTHFD1, MTMR9, MYC, MYO1D, NAALAD2, NDC80, NDP, NDRG1, NEK2, NFIC, NFRKB, NNMT, NOLC1, NUP35,
NUP54, OGFR, OSR2, P4HA1, PABPC4, PBK, PEX10, PIK3CD, PIP, PLCB4, POLE2, POLE3, POLR2A, POLR3GL, PPFIBP1, PPFIBP2, PPID, PPIE, PPM1K, PPRC1, PRIM1, PSMA1, PSMA6, PSMC6, RAB4A,
RAC3, RAD21, RELN, RPL6, RPS7, RUVBL1, SASH1, SEMA6D, SERPINI1, SFPQ, SGK3, SH3PXD2A, SHROOM3, SKP2, SLBP, SLC16A14, SLC22A3, SLC25A3, SLC30A1, SLC33A1, SLC36A1, SLC44A3, SLC5A8, SMPDL3A, SNAI2,
SNX5, SP8, SPRY1, ST7, STMN4, SYTL2, TACC2, TACC3, TBX3, TCIRG1, TDRD1, TIPIN, TLK1, TM9SF3, TMEM59L, TMEM98, TMPO, TMTC2, TNFRSF19, TPX2, TRIM13, TRIM48, TSPAN8, TUBA3E, U2AF2,
UCHL3, UGT2B11, VPS13A, VWA2, WTAP, XPOT, YWHAB, ZBTB10, ZC3HAV1, ZNF451, ZNF580, ZPLD1, ZWINT
